Gene class: Purine salvage
Species: Homo sapiens
Database: Human Protein Atlas

Genes (5):
ADK, APRT, HPRT1, MTAP, PNP
